muscle contraction
Rattus norvegicus, Gene Ontology annotations

A process in which force is generated within muscle tissue, resulting in a change in muscle geometry. Force generation involves a chemo-mechanical energy conversion step that is carried out by the actin/myosin complex activity, which generates force through ATP hydrolysis.

Identifier: GO:0006936
Parent terms: is a muscle system process
Child terms with annotated genes: smooth muscle contraction (60); striated muscle contraction (125); muscle filament sliding (8)
Aspect: biological process
Evidence codes: IBA biological aspect of ancestor; IDA direct assay; IEA electronic annotation; IEP expression pattern; IMP mutant phenotype; ISO sequence orthology; ISS sequence or structural similarity; TAS traceable author statement

Genes annotated directly (29):
- Acta2 (actin alpha 2, smooth muscle): involved in, IDA PMID:11953441
- Cacna1s (calcium voltage-gated channel subunit alpha1 S): acts upstream of or within, ISO | involved in, ISS; ISO
- Cald1 (caldesmon 1): involved in, IEA
- Clcn1 (chloride voltage-gated channel 1): involved in, ISS; ISO
- Glra1 (glycine receptor, alpha 1): involved in, ISO; ISS PMID:2155780
- Hsbp1 (heat shock factor binding protein 1): involved in, IDA PMID:14627610
- Kcnd2 (potassium voltage-gated channel subfamily D member 2): involved in, ISO
- LOC102551071 (myosin light polypeptide 6-like): involved in, TAS PMID:2304459; IEA
- Mybpc1 (myosin binding protein C1): involved in, TAS PMID:15098652; IEA
- Mybpc2 (myosin binding protein C2): involved in, IEA
- Myh1 (myosin heavy chain 1): involved in, IDA PMID:16192301
- Myh2 (myosin heavy chain 2): involved in, ISO
- Myh4 (myosin heavy chain 4): involved in, IBA; ISO
- Myh6 (myosin heavy chain 6): involved in, IMP PMID:15020307; IMP PMID:15471982; ISO
- Myh7 (myosin heavy chain 7): involved in, IMP PMID:15020307; IMP PMID:15471982; ISO
- Myl11 (myosin light chain 11): involved in, TAS PMID:14561531; ISO
- Myl3 (myosin light chain 3): involved in, TAS PMID:2717409; IEA
- Myl6 (myosin light chain 6): involved in, TAS PMID:2304459; IEA
- Myl6l2 (myosin light chain 6 like 2): involved in, TAS PMID:2304459; IEA
- Mylk2 (myosin light chain kinase 2): involved in, IEP PMID:2839493
- Ryr1 (ryanodine receptor 1): acts upstream of or within, ISO | involved in, ISS; IEA; ISO
- Ryr3 (ryanodine receptor 3): involved in, IEA
- Tmod1 (tropomodulin 1): acts upstream of or within, ISO | involved in, IBA
- Tnnt2 (troponin T2, cardiac type): acts upstream of or within, ISO | involved in, IMP PMID:16644804; TAS PMID:2760070
- Tnnt3 (troponin T3, fast skeletal type): involved in, TAS PMID:11940518
- Tpm1 (tropomyosin 1): involved in, TAS PMID:2022655
- Tpm4 (tropomyosin 4): involved in, TAS PMID:2112608; IBA
- Trim63 (tripartite motif containing 63): acts upstream of or within, IDA PMID:15601779
- Ttn (titin): acts upstream of or within, ISO | involved in, IEA

Genes annotated directly: acts upstream of or within, ISO (11):
Arpin Cabp7 Cdk5 Cert1 Col6a1 Drd1 Fkbp1a Fkrp Ndufs6 Stac Tbx20

Genes annotated directly: involved in, IBA (8):
- Lmod1 (leiomodin 1)
- Lmod2 (leiomodin 2)
- Lmod3 (leiomodin 3)
- Myh3 (myosin heavy chain 3)
- Tmod2 (tropomodulin 2)
- Tmod4 (tropomodulin 4)
- Tpm2 (tropomyosin 2)
- Tpm3 (tropomyosin 3)

Genes annotated directly: involved in, IEA; ISO (5):
Kcnip2 Chrnb1 Myl1_v1 Myl1 Myl4

Further genes annotated to more specific terms (160):
Ednrb, Tnf, Myl2, Tshz3, Grip2, Ednra, Snta1, Gdnf, Tpcn2, Slc9a1, Gpd1l, Smpd3, Bdkrb2, Sulf1, Kcna5, Chrnb2, Kcne3, Tnni1, Adrb2, Cav3, Scn1b, Kcnd3, Htr7, Stac2, Dmpk,
Cd38, Atp2b4, Kcne4, Tnnc2, Rap1gds1, Pik3ca, Edn1, Sstr2, Ryr2, Kcnn2, Vps54, Ank2, Fam3a, Met, Drd2, Scn2b, Neurog1, Kcnh2, Htr2b, Fkbp1b, C16h10orf71, Tlr4, Dmd, Chrm3, Tcap,
Chrnb4, Chuk, Smad5, Chrng, Stac3, Scnn1b, Gaa, Slc8a1, Apbb2, Tnnc1, Cacna1c, Scn5a, Ca3, Edn3, Camk2d, Ccdc78, Comp, Mtor, Trpv1, Cacna2d1, Hsp90aa1, Tnnt1, Gsn, LOC100360522, Tacr1,
Atp1b1, Scn11a, Cacna1d, Atp1a3, Map2k6, Scn4b, Kcne2, Arg2, Gja5, Ark2n, Pla2g6, Tnni2, Scn1a, Myh8, Npy1r, Sulf2, Map2k3, Kcnma1, Large1, Agt, Mb, Nos1, Ikbkb, Trpa1, Vegfb,
Jsrp1, Homer1, Pde4d, Rock2, Aldoa, Htr2a, Pkp2, Casq2, Csrp3, Cacnb2, Chrnd, Kcnj8, Tifab, Sgcd, Edn2, Mkks, Uty, Atp8a2, Ptger3, Chrna1, Tacr2, Rplp1, Pgam2, Cxcr4, Kcnj2,
Chrne, Myh11, Psen2, Myl9, Nup155, Htr1d, Ppp1r13l, Actc1, Synm, Abcc9, Zfas1, Kcne1, Nkx2-5, Mylk, Rps6kb1, Selenon, Cacna1g, Kcne5, P2rx2, Kcnq1, Atp1a1, Bbs2, Myh14, Grk2, Atp1a2,
Srsf1, Mybpc3, P2rx3, Kcnj5, Scn3b, Tnni3, Dlg1, Eef2, Ddit3, Apbb1
